Relations of Homo sapiens WNT8A in curated interaction databases, through Pathway Commons

WNT8A interacts with AFM (IntAct) [PMID 26902720]; EZH2 (BioGRID) [PMID 27634302]; KCNJ8 (BioGRID) [PMID 33961781]; LNX1 (BioGRID) [PMID 22889411]; STS (BioGRID) [PMID 33961781]; SUZ12 (BioGRID) [PMID 27634302]; TERT (IntAct) [PMID 19701182]; TMPPE (BioGRID) [PMID 33961781]; WLS (IntAct) [PMID 22784633].